Organism: Homo sapiens
Source: miEAA, KEGG mature

microRNAs (868):
hsa-let-7a-5p, hsa-let-7b-5p, hsa-let-7c-5p, hsa-let-7d-5p, hsa-let-7e-5p, hsa-let-7f-5p, hsa-let-7g-5p, hsa-let-7i-5p, hsa-miR-1-3p, hsa-miR-100-5p, hsa-miR-101-3p, hsa-miR-101-5p, hsa-miR-106a-3p, hsa-miR-106a-5p, hsa-miR-106b-3p, hsa-miR-106b-5p, hsa-miR-107, hsa-miR-10a-5p, hsa-miR-10b-5p, hsa-miR-1178-5p, hsa-miR-1185-5p, hsa-miR-1202, hsa-miR-122-3p, hsa-miR-122-5p, hsa-miR-1224-3p,
hsa-miR-1225-3p, hsa-miR-1227-3p, hsa-miR-1229-3p, hsa-miR-122b-5p, hsa-miR-1233-3p, hsa-miR-1234-3p, hsa-miR-1236-5p, hsa-miR-1237-3p, hsa-miR-1238-3p, hsa-miR-124-3p, hsa-miR-124-5p, hsa-miR-1243, hsa-miR-1248, hsa-miR-1249-5p, hsa-miR-1251-3p, hsa-miR-1252-5p, hsa-miR-125a-3p, hsa-miR-125a-5p, hsa-miR-125b-5p, hsa-miR-126-3p, hsa-miR-126-5p, hsa-miR-1260a, hsa-miR-1260b, hsa-miR-1262, hsa-miR-1264,
hsa-miR-1267, hsa-miR-1270, hsa-miR-1271-3p, hsa-miR-1273h-5p, hsa-miR-1276, hsa-miR-1277-3p, hsa-miR-1277-5p, hsa-miR-1283, hsa-miR-1285-3p, hsa-miR-1288-5p, hsa-miR-129-5p, hsa-miR-1292-3p, hsa-miR-1295b-5p, hsa-miR-1296-3p, hsa-miR-1297, hsa-miR-1298-3p, hsa-miR-1301-3p, hsa-miR-1304-3p, hsa-miR-1307-3p, hsa-miR-130a-5p, hsa-miR-130b-5p, hsa-miR-132-3p, hsa-miR-1321, hsa-miR-1322, hsa-miR-1324,
hsa-miR-1343-3p, hsa-miR-1343-5p, hsa-miR-135a-5p, hsa-miR-135b-5p, hsa-miR-137-3p, hsa-miR-140-3p, hsa-miR-140-5p, hsa-miR-141-5p, hsa-miR-142-5p, hsa-miR-143-3p, hsa-miR-143-5p, hsa-miR-145-5p, hsa-miR-1468-3p, hsa-miR-146a-3p, hsa-miR-146b-3p, hsa-miR-148a-3p, hsa-miR-148b-3p, hsa-miR-149-3p, hsa-miR-149-5p, hsa-miR-150-5p, hsa-miR-152-3p, hsa-miR-154-3p, hsa-miR-155-5p, hsa-miR-15a-5p, hsa-miR-15b-5p,
hsa-miR-16-1-3p, hsa-miR-16-2-3p, hsa-miR-16-5p, hsa-miR-17-3p, hsa-miR-17-5p, hsa-miR-181a-5p, hsa-miR-181b-5p, hsa-miR-181c-5p, hsa-miR-181d-5p, hsa-miR-1827, hsa-miR-185-5p, hsa-miR-186-3p, hsa-miR-186-5p, hsa-miR-18a-3p, hsa-miR-18a-5p, hsa-miR-18b-5p, hsa-miR-190a-3p, hsa-miR-190a-5p, hsa-miR-190b-5p, hsa-miR-191-5p, hsa-miR-1910-3p, hsa-miR-1910-5p, hsa-miR-1912-3p, hsa-miR-1914-3p, hsa-miR-1915-3p,
hsa-miR-1915-5p, hsa-miR-192-3p, hsa-miR-192-5p, hsa-miR-193a-3p, hsa-miR-193b-3p, hsa-miR-194-3p, hsa-miR-194-5p, hsa-miR-195-3p, hsa-miR-195-5p, hsa-miR-196a-3p, hsa-miR-196a-5p, hsa-miR-196b-5p, hsa-miR-197-3p, hsa-miR-197-5p, hsa-miR-19a-3p, hsa-miR-19b-3p, hsa-miR-200a-3p, hsa-miR-200b-3p, hsa-miR-200c-3p, hsa-miR-200c-5p, hsa-miR-203a-3p, hsa-miR-205-5p, hsa-miR-2052, hsa-miR-208a-5p, hsa-miR-208b-5p,
hsa-miR-20a-5p, hsa-miR-20b-5p, hsa-miR-21-3p, hsa-miR-21-5p, hsa-miR-210-3p, hsa-miR-211-3p, hsa-miR-2113, hsa-miR-2115-5p, hsa-miR-2116-3p, hsa-miR-212-3p, hsa-miR-214-5p, hsa-miR-215-5p, hsa-miR-216b-3p, hsa-miR-217-5p, hsa-miR-218-5p, hsa-miR-219b-3p, hsa-miR-221-3p, hsa-miR-222-3p, hsa-miR-223-5p, hsa-miR-2276-3p, hsa-miR-23a-3p, hsa-miR-23b-3p, hsa-miR-23c, hsa-miR-24-3p, hsa-miR-2467-3p,
hsa-miR-25-3p, hsa-miR-25-5p, hsa-miR-26a-5p, hsa-miR-26b-5p, hsa-miR-27b-3p, hsa-miR-296-3p, hsa-miR-299-3p, hsa-miR-29a-3p, hsa-miR-29b-1-5p, hsa-miR-29b-2-5p, hsa-miR-29b-3p, hsa-miR-29c-3p, hsa-miR-29c-5p, hsa-miR-301a-5p, hsa-miR-301b-3p, hsa-miR-301b-5p, hsa-miR-302a-3p, hsa-miR-302a-5p, hsa-miR-302b-3p, hsa-miR-302c-3p, hsa-miR-302d-3p, hsa-miR-302e, hsa-miR-302f, hsa-miR-3064-3p, hsa-miR-3074-5p,
hsa-miR-30a-5p, hsa-miR-30b-3p, hsa-miR-30b-5p, hsa-miR-30c-1-3p, hsa-miR-30c-2-3p, hsa-miR-30c-5p, hsa-miR-30d-5p, hsa-miR-30e-5p, hsa-miR-3119, hsa-miR-3122, hsa-miR-3123, hsa-miR-3124-3p, hsa-miR-3126-3p, hsa-miR-3127-3p, hsa-miR-3128, hsa-miR-3129-3p, hsa-miR-3132, hsa-miR-3133, hsa-miR-3135b, hsa-miR-3143, hsa-miR-3145-5p, hsa-miR-3148, hsa-miR-3150a-3p, hsa-miR-3151-5p, hsa-miR-3152-3p,
hsa-miR-3153, hsa-miR-3155a, hsa-miR-3155b, hsa-miR-3156-5p, hsa-miR-3160-5p, hsa-miR-3162-5p, hsa-miR-3163, hsa-miR-3167, hsa-miR-3175, hsa-miR-3179, hsa-miR-3180, hsa-miR-3180-3p, hsa-miR-3184-5p, hsa-miR-3185, hsa-miR-3187-5p, hsa-miR-3190-3p, hsa-miR-3190-5p, hsa-miR-3191-5p, hsa-miR-3192-5p, hsa-miR-3196, hsa-miR-32-5p, hsa-miR-3200-3p, hsa-miR-3202, hsa-miR-320a-3p, hsa-miR-320c,
hsa-miR-323b-3p, hsa-miR-324-3p, hsa-miR-324-5p, hsa-miR-326, hsa-miR-328-5p, hsa-miR-331-3p, hsa-miR-335-5p, hsa-miR-337-5p, hsa-miR-339-5p, hsa-miR-33a-5p, hsa-miR-33b-5p, hsa-miR-340-5p, hsa-miR-342-3p, hsa-miR-34a-3p, hsa-miR-34a-5p, hsa-miR-34b-3p, hsa-miR-34c-5p, hsa-miR-3606-5p, hsa-miR-3611, hsa-miR-3612, hsa-miR-3613-3p, hsa-miR-3615, hsa-miR-3616-5p, hsa-miR-363-3p, hsa-miR-3646,
hsa-miR-3652, hsa-miR-3661, hsa-miR-3662, hsa-miR-3663-5p, hsa-miR-3664-5p, hsa-miR-3665, hsa-miR-3667-3p, hsa-miR-367-3p, hsa-miR-367-5p, hsa-miR-3672, hsa-miR-3675-3p, hsa-miR-3679-5p, hsa-miR-3689a-3p, hsa-miR-3689b-3p, hsa-miR-3689c, hsa-miR-3689d, hsa-miR-369-3p, hsa-miR-369-5p, hsa-miR-3690, hsa-miR-3692-3p, hsa-miR-3714, hsa-miR-371a-5p, hsa-miR-371b-5p, hsa-miR-372-3p, hsa-miR-372-5p,
hsa-miR-373-3p, hsa-miR-373-5p, hsa-miR-374a-5p, hsa-miR-374b-5p, hsa-miR-375-3p, hsa-miR-376c-3p, hsa-miR-377-3p, hsa-miR-377-5p, hsa-miR-378a-3p, hsa-miR-378g, hsa-miR-383-5p, hsa-miR-3911, hsa-miR-3913-3p, hsa-miR-3913-5p, hsa-miR-3914, hsa-miR-3921, hsa-miR-3924, hsa-miR-3926, hsa-miR-3927-3p, hsa-miR-3929, hsa-miR-3934-5p, hsa-miR-3936, hsa-miR-3944-5p, hsa-miR-3972, hsa-miR-3976,
hsa-miR-3978, hsa-miR-410-3p, hsa-miR-412-3p, hsa-miR-421, hsa-miR-423-5p, hsa-miR-424-3p, hsa-miR-424-5p, hsa-miR-425-3p, hsa-miR-425-5p, hsa-miR-4251, hsa-miR-4252, hsa-miR-4254, hsa-miR-4257, hsa-miR-4258, hsa-miR-4267, hsa-miR-4269, hsa-miR-4270, hsa-miR-4271, hsa-miR-4276, hsa-miR-4282, hsa-miR-4284, hsa-miR-4287, hsa-miR-429, hsa-miR-4292, hsa-miR-4297,
hsa-miR-4300, hsa-miR-4302, hsa-miR-4305, hsa-miR-4306, hsa-miR-4319, hsa-miR-4325, hsa-miR-4328, hsa-miR-4329, hsa-miR-433-5p, hsa-miR-4421, hsa-miR-4423-5p, hsa-miR-4430, hsa-miR-4433a-3p, hsa-miR-4433a-5p, hsa-miR-4434, hsa-miR-4438, hsa-miR-4441, hsa-miR-4448, hsa-miR-4451, hsa-miR-4453, hsa-miR-4458, hsa-miR-4465, hsa-miR-4466, hsa-miR-4468, hsa-miR-4470,
hsa-miR-4477a, hsa-miR-4477b, hsa-miR-4478, hsa-miR-4480, hsa-miR-4484, hsa-miR-4486, hsa-miR-4487, hsa-miR-4490, hsa-miR-4491, hsa-miR-4494, hsa-miR-4495, hsa-miR-4496, hsa-miR-449a, hsa-miR-449b-5p, hsa-miR-4500, hsa-miR-450a-1-3p, hsa-miR-450b-3p, hsa-miR-4510, hsa-miR-4514, hsa-miR-4516, hsa-miR-4519, hsa-miR-452-5p, hsa-miR-4524a-5p, hsa-miR-4524b-3p, hsa-miR-4524b-5p,
hsa-miR-4528, hsa-miR-4531, hsa-miR-4535, hsa-miR-4537, hsa-miR-4538, hsa-miR-455-3p, hsa-miR-4635, hsa-miR-4638-5p, hsa-miR-4639-5p, hsa-miR-4644, hsa-miR-4645-5p, hsa-miR-4649-3p, hsa-miR-4650-3p, hsa-miR-4650-5p, hsa-miR-4653-3p, hsa-miR-4653-5p, hsa-miR-4654, hsa-miR-4657, hsa-miR-4662a-3p, hsa-miR-4667-5p, hsa-miR-4668-5p, hsa-miR-4670-3p, hsa-miR-4673, hsa-miR-4676-3p, hsa-miR-4684-5p,
hsa-miR-4685-3p, hsa-miR-4688, hsa-miR-4691-5p, hsa-miR-4692, hsa-miR-4693-3p, hsa-miR-4694-3p, hsa-miR-4695-3p, hsa-miR-4699-3p, hsa-miR-4700-5p, hsa-miR-4701-3p, hsa-miR-4707-3p, hsa-miR-4708-3p, hsa-miR-4709-5p, hsa-miR-4710, hsa-miR-4713-3p, hsa-miR-4713-5p, hsa-miR-4714-5p, hsa-miR-4715-3p, hsa-miR-4716-3p, hsa-miR-4717-3p, hsa-miR-4720-5p, hsa-miR-4722-3p, hsa-miR-4722-5p, hsa-miR-4723-5p, hsa-miR-4725-3p,
hsa-miR-4726-3p, hsa-miR-4728-5p, hsa-miR-4730, hsa-miR-4731-5p, hsa-miR-4732-3p, hsa-miR-4733-3p, hsa-miR-4735-3p, hsa-miR-4738-3p, hsa-miR-4739, hsa-miR-4740-3p, hsa-miR-4742-5p, hsa-miR-4747-5p, hsa-miR-4752, hsa-miR-4753-3p, hsa-miR-4755-3p, hsa-miR-4756-3p, hsa-miR-4756-5p, hsa-miR-4764-5p, hsa-miR-4765, hsa-miR-4768-3p, hsa-miR-4768-5p, hsa-miR-4769-5p, hsa-miR-4772-3p, hsa-miR-4773, hsa-miR-4774-5p,
hsa-miR-4776-5p, hsa-miR-4777-5p, hsa-miR-4778-3p, hsa-miR-4781-3p, hsa-miR-4786-5p, hsa-miR-4789-5p, hsa-miR-4790-3p, hsa-miR-4796-3p, hsa-miR-4799-3p, hsa-miR-483-3p, hsa-miR-483-5p, hsa-miR-484, hsa-miR-485-3p, hsa-miR-485-5p, hsa-miR-487a-3p, hsa-miR-487a-5p, hsa-miR-487b-5p, hsa-miR-488-3p, hsa-miR-489-3p, hsa-miR-490-3p, hsa-miR-492, hsa-miR-495-3p, hsa-miR-496, hsa-miR-497-5p, hsa-miR-498-5p,
hsa-miR-499b-5p, hsa-miR-5001-3p, hsa-miR-5003-3p, hsa-miR-5003-5p, hsa-miR-5006-5p, hsa-miR-5008-5p, hsa-miR-5010-3p, hsa-miR-5011-5p, hsa-miR-503-5p, hsa-miR-504-3p, hsa-miR-504-5p, hsa-miR-505-5p, hsa-miR-506-3p, hsa-miR-508-3p, hsa-miR-508-5p, hsa-miR-5088-3p, hsa-miR-5089-5p, hsa-miR-5093, hsa-miR-510-3p, hsa-miR-510-5p, hsa-miR-512-3p, hsa-miR-512-5p, hsa-miR-513c-5p, hsa-miR-514a-5p, hsa-miR-514b-5p,
hsa-miR-516a-3p, hsa-miR-516b-3p, hsa-miR-5186, hsa-miR-5189-5p, hsa-miR-518d-5p, hsa-miR-518e-5p, hsa-miR-518f-5p, hsa-miR-5190, hsa-miR-5192, hsa-miR-5193, hsa-miR-5194, hsa-miR-5195-3p, hsa-miR-5196-5p, hsa-miR-5197-3p, hsa-miR-519a-5p, hsa-miR-519b-5p, hsa-miR-519c-5p, hsa-miR-519d-3p, hsa-miR-520a-3p, hsa-miR-520b-3p, hsa-miR-520c-3p, hsa-miR-520c-5p, hsa-miR-520d-3p, hsa-miR-520e-3p, hsa-miR-520g-3p,
hsa-miR-520g-5p, hsa-miR-520h, hsa-miR-522-5p, hsa-miR-523-5p, hsa-miR-526a-5p, hsa-miR-526b-3p, hsa-miR-532-5p, hsa-miR-539-3p, hsa-miR-539-5p, hsa-miR-542-3p, hsa-miR-543, hsa-miR-545-3p, hsa-miR-548a-3p, hsa-miR-548aa, hsa-miR-548ac, hsa-miR-548ae-3p, hsa-miR-548ah-3p, hsa-miR-548aj-3p, hsa-miR-548am-3p, hsa-miR-548an, hsa-miR-548ao-5p, hsa-miR-548ap-3p, hsa-miR-548aq-3p, hsa-miR-548ar-3p, hsa-miR-548as-3p,
hsa-miR-548at-3p, hsa-miR-548at-5p, hsa-miR-548au-3p, hsa-miR-548ax, hsa-miR-548ay-3p, hsa-miR-548az-3p, hsa-miR-548az-5p, hsa-miR-548b-3p, hsa-miR-548bb-3p, hsa-miR-548c-3p, hsa-miR-548d-3p, hsa-miR-548e-3p, hsa-miR-548e-5p, hsa-miR-548f-3p, hsa-miR-548h-3p, hsa-miR-548j-3p, hsa-miR-548n, hsa-miR-548q, hsa-miR-548s, hsa-miR-548t-3p, hsa-miR-548t-5p, hsa-miR-548x-3p, hsa-miR-548z, hsa-miR-549a-3p, hsa-miR-550a-3-5p,
hsa-miR-550a-3p, hsa-miR-550a-5p, hsa-miR-550b-2-5p, hsa-miR-550b-3p, hsa-miR-551b-5p, hsa-miR-552-3p, hsa-miR-5571-5p, hsa-miR-5581-5p, hsa-miR-5582-3p, hsa-miR-5583-5p, hsa-miR-5585-3p, hsa-miR-5585-5p, hsa-miR-5587-5p, hsa-miR-5588-5p, hsa-miR-5589-3p, hsa-miR-5589-5p, hsa-miR-5590-3p, hsa-miR-5591-3p, hsa-miR-5591-5p, hsa-miR-562, hsa-miR-5680, hsa-miR-5681a, hsa-miR-5688, hsa-miR-5692a, hsa-miR-5692b,
hsa-miR-5692c, hsa-miR-5693, hsa-miR-5697, hsa-miR-5698, hsa-miR-5699-3p, hsa-miR-5701, hsa-miR-5702, hsa-miR-5703, hsa-miR-573, hsa-miR-574-5p, hsa-miR-576-3p, hsa-miR-577, hsa-miR-580-5p, hsa-miR-582-3p, hsa-miR-582-5p, hsa-miR-593-3p, hsa-miR-593-5p, hsa-miR-603, hsa-miR-605-3p, hsa-miR-606, hsa-miR-6072, hsa-miR-6077, hsa-miR-6086, hsa-miR-6089, hsa-miR-610,
hsa-miR-612, hsa-miR-6124, hsa-miR-6127, hsa-miR-6129, hsa-miR-6130, hsa-miR-6131, hsa-miR-6133, hsa-miR-6134, hsa-miR-615-3p, hsa-miR-616-5p, hsa-miR-619-5p, hsa-miR-620, hsa-miR-626, hsa-miR-629-3p, hsa-miR-631, hsa-miR-633, hsa-miR-638, hsa-miR-642b-5p, hsa-miR-646, hsa-miR-6499-3p, hsa-miR-650, hsa-miR-6501-5p, hsa-miR-6504-3p, hsa-miR-6506-5p, hsa-miR-6508-3p,
hsa-miR-6508-5p, hsa-miR-651-3p, hsa-miR-6511a-5p, hsa-miR-6511b-5p, hsa-miR-6512-3p, hsa-miR-6513-5p, hsa-miR-6514-3p, hsa-miR-6516-5p, hsa-miR-652-3p, hsa-miR-655-5p, hsa-miR-657, hsa-miR-658, hsa-miR-659-5p, hsa-miR-660-3p, hsa-miR-661, hsa-miR-664a-3p, hsa-miR-665, hsa-miR-670-3p, hsa-miR-6715b-5p, hsa-miR-6720-5p, hsa-miR-6726-5p, hsa-miR-6727-3p, hsa-miR-6729-3p, hsa-miR-6730-5p, hsa-miR-6731-5p,
hsa-miR-6732-3p, hsa-miR-6733-3p, hsa-miR-6733-5p, hsa-miR-6734-3p, hsa-miR-6734-5p, hsa-miR-6735-3p, hsa-miR-6736-3p, hsa-miR-6736-5p, hsa-miR-6738-5p, hsa-miR-6739-5p, hsa-miR-6740-5p, hsa-miR-6742-3p, hsa-miR-6743-5p, hsa-miR-6746-5p, hsa-miR-6747-3p, hsa-miR-6749-3p, hsa-miR-675-5p, hsa-miR-6753-5p, hsa-miR-6754-3p, hsa-miR-6754-5p, hsa-miR-6755-5p, hsa-miR-6756-3p, hsa-miR-6760-5p, hsa-miR-6761-5p, hsa-miR-6762-5p,
hsa-miR-6763-5p, hsa-miR-6764-5p, hsa-miR-6768-3p, hsa-miR-6771-3p, hsa-miR-6771-5p, hsa-miR-6776-5p, hsa-miR-6778-3p, hsa-miR-6779-5p, hsa-miR-6780a-5p, hsa-miR-6780b-5p, hsa-miR-6782-5p, hsa-miR-6783-3p, hsa-miR-6783-5p, hsa-miR-6784-3p, hsa-miR-6785-5p, hsa-miR-6788-5p, hsa-miR-6791-3p, hsa-miR-6791-5p, hsa-miR-6792-3p, hsa-miR-6792-5p, hsa-miR-6793-5p, hsa-miR-6794-5p, hsa-miR-6797-5p, hsa-miR-6799-5p, hsa-miR-6801-5p,
hsa-miR-6807-5p, hsa-miR-6808-5p, hsa-miR-6809-3p, hsa-miR-6811-3p, hsa-miR-6811-5p, hsa-miR-6815-5p, hsa-miR-6816-3p, hsa-miR-6816-5p, hsa-miR-6817-3p, hsa-miR-6818-3p, hsa-miR-6823-5p, hsa-miR-6825-5p, hsa-miR-6829-3p, hsa-miR-6831-5p, hsa-miR-6832-3p, hsa-miR-6833-3p, hsa-miR-6833-5p, hsa-miR-6836-3p, hsa-miR-6837-3p, hsa-miR-6838-5p, hsa-miR-6840-3p, hsa-miR-6843-3p, hsa-miR-6845-5p, hsa-miR-6846-3p, hsa-miR-6847-5p,
hsa-miR-6848-3p, hsa-miR-6849-3p, hsa-miR-6851-5p, hsa-miR-6852-5p, hsa-miR-6859-3p, hsa-miR-6860, hsa-miR-6861-3p, hsa-miR-6862-3p, hsa-miR-6864-3p, hsa-miR-6864-5p, hsa-miR-6865-3p, hsa-miR-6865-5p, hsa-miR-6867-3p, hsa-miR-6867-5p, hsa-miR-6868-3p, hsa-miR-6868-5p, hsa-miR-6870-5p, hsa-miR-6873-3p, hsa-miR-6873-5p, hsa-miR-6875-3p, hsa-miR-6876-3p, hsa-miR-6880-5p, hsa-miR-6883-5p, hsa-miR-6884-5p, hsa-miR-6885-5p,
hsa-miR-6887-3p, hsa-miR-6888-5p, hsa-miR-6890-3p, hsa-miR-6891-3p, hsa-miR-6893-5p, hsa-miR-6894-5p, hsa-miR-6895-3p, hsa-miR-6895-5p, hsa-miR-7-1-3p, hsa-miR-7-5p, hsa-miR-708-3p, hsa-miR-7106-5p, hsa-miR-7107-5p, hsa-miR-711, hsa-miR-7111-5p, hsa-miR-7113-5p, hsa-miR-7150, hsa-miR-7151-3p, hsa-miR-7152-3p, hsa-miR-7152-5p, hsa-miR-7160-5p, hsa-miR-7161-3p, hsa-miR-7162-5p, hsa-miR-744-3p, hsa-miR-744-5p,
hsa-miR-7515, hsa-miR-759, hsa-miR-762, hsa-miR-765, hsa-miR-766-3p, hsa-miR-766-5p, hsa-miR-769-3p, hsa-miR-769-5p, hsa-miR-7703, hsa-miR-7847-3p, hsa-miR-7848-3p, hsa-miR-7851-3p, hsa-miR-7854-3p, hsa-miR-7855-5p, hsa-miR-7977, hsa-miR-8055, hsa-miR-8057, hsa-miR-8064, hsa-miR-8067, hsa-miR-8080, hsa-miR-8085, hsa-miR-8089, hsa-miR-8485, hsa-miR-876-5p, hsa-miR-877-3p,
hsa-miR-885-3p, hsa-miR-887-5p, hsa-miR-888-3p, hsa-miR-891a-3p, hsa-miR-892c-3p, hsa-miR-920, hsa-miR-92a-3p, hsa-miR-92b-3p, hsa-miR-93-3p, hsa-miR-93-5p, hsa-miR-935, hsa-miR-939-3p, hsa-miR-939-5p, hsa-miR-940, hsa-miR-942-3p, hsa-miR-942-5p, hsa-miR-9500, hsa-miR-98-5p

microRNA set: Cysteine and methionine metabolism
